microRNA set: ACTH-Secreting Pituitary Adenoma
Species: Homo sapiens
Database: miEAA, MNDR precursor

microRNAs (141):
hsa-let-7a-1, hsa-let-7a-2, hsa-let-7a-3, hsa-let-7f-1, hsa-let-7f-2, hsa-mir-1-1, hsa-mir-1-2, hsa-mir-101-1, hsa-mir-101-2, hsa-mir-103a-1, hsa-mir-103a-2, hsa-mir-103b-1, hsa-mir-103b-2, hsa-mir-105-1, hsa-mir-105-2, hsa-mir-1184-1, hsa-mir-1233-1, hsa-mir-1233-2, hsa-mir-124-1, hsa-mir-124-2, hsa-mir-124-3, hsa-mir-125b-1, hsa-mir-125b-2, hsa-mir-128-1, hsa-mir-128-2,
hsa-mir-1285-1, hsa-mir-1285-2, hsa-mir-129-1, hsa-mir-129-2, hsa-mir-1302-1, hsa-mir-1302-2, hsa-mir-1302-3, hsa-mir-1302-4, hsa-mir-1302-5, hsa-mir-1302-6, hsa-mir-1302-7, hsa-mir-1302-8, hsa-mir-133a-1, hsa-mir-133a-2, hsa-mir-135a-1, hsa-mir-135a-2, hsa-mir-138-1, hsa-mir-138-2, hsa-mir-151a, hsa-mir-153-1, hsa-mir-153-2, hsa-mir-16-1, hsa-mir-16-2, hsa-mir-181a-1, hsa-mir-181a-2,
hsa-mir-181b-1, hsa-mir-181b-2, hsa-mir-194-1, hsa-mir-194-2, hsa-mir-196a-1, hsa-mir-196a-2, hsa-mir-1972-1, hsa-mir-199a-1, hsa-mir-199a-2, hsa-mir-19b-1, hsa-mir-19b-2, hsa-mir-203a, hsa-mir-218-1, hsa-mir-218-2, hsa-mir-24-1, hsa-mir-24-2, hsa-mir-26a-1, hsa-mir-26a-2, hsa-mir-29b-1, hsa-mir-29b-2, hsa-mir-30c-1, hsa-mir-30c-2, hsa-mir-3130-1, hsa-mir-3130-2, hsa-mir-3179-1,
hsa-mir-3179-2, hsa-mir-3179-3, hsa-mir-320b-1, hsa-mir-320b-2, hsa-mir-320c-1, hsa-mir-320c-2, hsa-mir-320d-1, hsa-mir-320d-2, hsa-mir-329-1, hsa-mir-329-2, hsa-mir-371a, hsa-mir-376a-1, hsa-mir-376a-2, hsa-mir-378d-1, hsa-mir-378d-2, hsa-mir-450a-1, hsa-mir-450a-2, hsa-mir-451a, hsa-mir-486-1, hsa-mir-509-1, hsa-mir-509-2, hsa-mir-509-3, hsa-mir-512-1, hsa-mir-512-2, hsa-mir-513a-1,
hsa-mir-513a-2, hsa-mir-514a-1, hsa-mir-514a-2, hsa-mir-514a-3, hsa-mir-515-1, hsa-mir-515-2, hsa-mir-516a-1, hsa-mir-516a-2, hsa-mir-516b-1, hsa-mir-516b-2, hsa-mir-518a-1, hsa-mir-518a-2, hsa-mir-519a-1, hsa-mir-519a-2, hsa-mir-521-1, hsa-mir-521-2, hsa-mir-526a-1, hsa-mir-526a-2, hsa-mir-548a-1, hsa-mir-548a-2, hsa-mir-548a-3, hsa-mir-548d-1, hsa-mir-548d-2, hsa-mir-550a-1, hsa-mir-550a-2,
hsa-mir-550a-3, hsa-mir-550b-1, hsa-mir-550b-2, hsa-mir-663a, hsa-mir-664a, hsa-mir-7-1, hsa-mir-7-2, hsa-mir-7-3, hsa-mir-9-1, hsa-mir-9-2, hsa-mir-9-3, hsa-mir-92a-1, hsa-mir-92a-2, hsa-mir-941-1, hsa-mir-941-3, hsa-mir-941-4
